Transcription factor: FOXP1 (forkhead box P1)
Species: Homo sapiens
Database: TransmiR v3, literature

Repressed microRNAs (2):
- hsa-mir-181d: U2OS;MG-63, ChIP, Luciferase reporter assay; PMID 30031607
- hsa-mir-449b: HeLa;SiHa, Luciferase reporter assay; PMID 31103631
